quinone catabolic process
Bos taurus, Gene Ontology annotations

The chemical reactions and pathways resulting in the breakdown of quinone.

Identifier: GO:1901662
Synonyms: quinone breakdown; quinone catabolism; quinone degradation
Parent terms: is a ketone catabolic process; is a quinone metabolic process
Aspect: biological process
Evidence codes: IEA electronic annotation

Genes annotated directly (1):
- NQO2 (N-ribosyldihydronicotinamide:quinone dehydrogenase 2): involved in, IEA
